Organism: Homo sapiens
Source: GTRD 20.06 (part 1 of 13)
Method: at least one ChIP-seq meta-cluster of the factor in the promoter, -1000 to +100 bp from the transcription start site

Bound genes (35198):
5S_rRNA 7SK A1BG A1BG-AS1 A1CF A2M A2M-AS1 A2ML1 A3GALT2 A4GALT AAAS AACS AADAC AADACP1 AADAT AAGAB AAK1 AAMDC AAMP AANAT AAR2 AARD AARS1 AARS2 AARSD1
AASDH AASDHPPT AASS AATBC AATF ABAT ABCA1 ABCA10 ABCA11P ABCA12 ABCA13 ABCA15P ABCA17P ABCA2 ABCA3 ABCA4 ABCA5 ABCA6 ABCA7 ABCA8 ABCA9 ABCA9-AS1 ABCB1 ABCB10 ABCB4
ABCB5 ABCB6 ABCB7 ABCB8 ABCB9 ABCC1 ABCC10 ABCC11 ABCC12 ABCC13 ABCC2 ABCC3 ABCC4 ABCC5 ABCC5-AS1 ABCC8 ABCC9 ABCD1 ABCD2 ABCD3 ABCD4 ABCE1 ABCF1 ABCF2 ABCF3
ABCG1 ABCG2 ABCG4 ABCG5 ABCG8 ABHD1 ABHD10 ABHD11 ABHD12 ABHD12B ABHD13 ABHD14A ABHD14A-ACY1 ABHD14B ABHD15 ABHD16A ABHD16B ABHD17A ABHD17B ABHD17C ABHD18 ABHD2 ABHD3 ABHD4 ABHD5
ABHD6 ABHD8 ABI1 ABI2 ABI3 ABI3BP ABITRAM ABL1 ABL2 ABLIM1 ABLIM2 ABLIM3 ABO ABR ABRA ABRACL ABRAXAS1 ABRAXAS2 ABT1 ABTB1 ABTB2 ABTB3 AC000035.1 AC000058.1 AC000067.1
AC000068.2 AC000068.3 AC000120.1 AC000123.1 AC000403.1 AC001226.1 AC002064.1 AC002064.2 AC002091.1 AC002094.2 AC002094.4 AC002101.1 AC002128.1 AC002310.2 AC002310.4 AC002368.1 AC002375.1 AC002398.1 AC002398.2 AC002456.1 AC002465.1 AC002470.1 AC002480.1 AC002480.4 AC002511.1
AC002519.1 AC002558.2 AC002558.3 AC002563.1 AC003035.1 AC003043.1 AC003070.1 AC003084.1 AC003087.1 AC003092.1 AC003101.2 AC003102.1 AC003666.1 AC003685.1 AC003965.2 AC003982.1 AC003986.1 AC003986.3 AC003988.1 AC003991.1 AC004000.1 AC004023.1 AC004053.1 AC004069.1 AC004080.1
AC004080.2 AC004080.4 AC004083.1 AC004147.5 AC004156.1 AC004160.1 AC004223.2 AC004231.3 AC004233.1 AC004233.2 AC004233.3 AC004241.3 AC004241.4 AC004257.1 AC004263.1 AC004381.1 AC004448.1 AC004466.1 AC004466.3 AC004470.1 AC004471.1 AC004477.3 AC004492.1 AC004520.1 AC004522.3
AC004528.1 AC004528.2 AC004542.1 AC004551.1 AC004584.1 AC004584.3 AC004597.1 AC004637.1 AC004672.2 AC004691.1 AC004702.1 AC004706.1 AC004771.3 AC004771.4 AC004801.3 AC004801.5 AC004801.6 AC004803.1 AC004817.2 AC004817.3 AC004825.2 AC004830.2 AC004832.4 AC004832.5 AC004839.2
AC004854.2 AC004870.2 AC004870.4 AC004877.1 AC004895.1 AC004908.2 AC004917.1 AC004946.2 AC004948.1 AC005005.3 AC005008.2 AC005013.1 AC005034.2 AC005034.5 AC005041.3 AC005046.1 AC005072.1 AC005082.1 AC005089.1 AC005096.1 AC005100.1 AC005154.3 AC005154.4 AC005160.1 AC005162.2
AC005180.1 AC005197.1 AC005224.1 AC005225.2 AC005225.3 AC005229.4 AC005244.2 AC005253.1 AC005256.1 AC005262.2 AC005280.1 AC005288.1 AC005291.2 AC005304.1 AC005304.3 AC005323.1 AC005324.5 AC005330.1 AC005332.1 AC005332.2 AC005332.4 AC005342.1 AC005342.2 AC005344.1 AC005381.1
AC005387.2 AC005391.1 AC005480.1 AC005486.1 AC005498.1 AC005519.1 AC005520.5 AC005523.1 AC005523.2 AC005529.1 AC005537.1 AC005538.1 AC005540.1 AC005546.1 AC005550.1 AC005580.1 AC005597.1 AC005606.1 AC005606.2 AC005609.5 AC005614.1 AC005618.1 AC005618.2 AC005618.3 AC005625.1
AC005695.3 AC005696.1 AC005696.2 AC005703.1 AC005726.1 AC005726.5 AC005730.3 AC005736.2 AC005740.4 AC005746.1 AC005746.2 AC005757.1 AC005759.1 AC005779.1 AC005779.2 AC005785.1 AC005786.2 AC005789.1 AC005823.1 AC005828.2 AC005828.3 AC005828.4 AC005837.4 AC005845.1 AC005856.1
AC005899.3 AC005899.5 AC005899.6 AC005901.1 AC005906.2 AC005912.2 AC005920.1 AC005920.2 AC005920.3 AC005920.4 AC005921.2 AC005962.1 AC005972.1 AC005972.3 AC005999.1 AC006017.1 AC006026.3 AC006027.1 AC006033.2 AC006042.1 AC006063.1 AC006065.3 AC006065.4 AC006076.1 AC006111.1
AC006116.5 AC006116.9 AC006141.1 AC006146.1 AC006148.1 AC006157.1 AC006159.1 AC006205.1 AC006213.2 AC006238.1 AC006249.1 AC006262.3 AC006270.1 AC006299.1 AC006357.1 AC006369.2 AC006435.1 AC006441.1 AC006441.3 AC006449.1 AC006449.6 AC006450.1 AC006450.2 AC006482.1 AC006483.2
AC006504.7 AC006511.4 AC006547.3 AC006581.1 AC006581.2 AC006947.1 AC006960.2 AC006960.3 AC006967.3 AC006974.1 AC006994.2 AC007001.1 AC007014.1 AC007014.2 AC007029.1 AC007036.2 AC007036.3 AC007099.2 AC007100.1 AC007193.2 AC007216.2 AC007216.3 AC007223.1 AC007228.2 AC007250.1
AC007278.2 AC007292.2 AC007308.1 AC007314.1 AC007327.2 AC007333.1 AC007336.1 AC007342.1 AC007347.1 AC007349.1 AC007349.2 AC007375.3 AC007378.1 AC007384.1 AC007389.5 AC007403.1 AC007405.2 AC007405.3 AC007463.1 AC007485.1 AC007493.2 AC007496.1 AC007496.2 AC007513.1 AC007527.1
AC007563.2 AC007566.1 AC007601.2 AC007603.1 AC007608.2 AC007610.2 AC007620.2 AC007620.3 AC007631.1 AC007637.1 AC007638.1 AC007656.2 AC007663.3 AC007663.4 AC007684.2 AC007686.2 AC007686.3 AC007687.1 AC007688.3 AC007728.3 AC007731.3 AC007785.1 AC007786.2 AC007786.3 AC007795.1
AC007823.1 AC007834.1 AC007849.1 AC007861.2 AC007878.1 AC007879.1 AC007879.2 AC007879.3 AC007879.4 AC007881.2 AC007881.3 AC007907.1 AC007922.1 AC007922.3 AC007938.1 AC007938.3 AC007950.1 AC007950.2 AC007953.1 AC007991.2 AC007991.3 AC007993.2 AC007998.4 AC008026.3 AC008040.5
AC008050.1 AC008060.2 AC008060.4 AC008063.2 AC008073.1 AC008079.1 AC008080.3 AC008083.2 AC008083.3 AC008083.4 AC008115.1 AC008115.3 AC008115.4 AC008121.2 AC008147.2 AC008149.1 AC008154.1 AC008164.1 AC008250.1 AC008268.1 AC008269.1 AC008269.2 AC008277.1 AC008280.3 AC008395.1
AC008403.3 AC008406.2 AC008406.3 AC008415.1 AC008429.3 AC008434.1 AC008438.2 AC008440.3 AC008443.4 AC008456.1 AC008494.3 AC008522.1 AC008525.2 AC008537.2 AC008539.1 AC008543.3 AC008543.4 AC008543.5 AC008555.1 AC008567.2 AC008569.1 AC008569.2 AC008572.1 AC008581.1 AC008592.4
AC008601.1 AC008608.2 AC008622.2 AC008632.1 AC008635.1 AC008641.1 AC008652.1 AC008655.1 AC008655.2 AC008662.2 AC008667.1 AC008667.3 AC008667.4 AC008669.1 AC008676.1 AC008686.1 AC008700.1 AC008703.1 AC008705.2 AC008708.1 AC008734.2 AC008735.1 AC008735.2 AC008735.4 AC008736.2
AC008738.1 AC008738.2 AC008738.3 AC008738.5 AC008741.1 AC008742.1 AC008750.4 AC008750.5 AC008760.2 AC008763.1 AC008764.5 AC008764.6 AC008764.7 AC008781.3 AC008799.2 AC008808.1 AC008808.2 AC008840.1 AC008852.1 AC008869.1 AC008870.1 AC008870.3 AC008871.1 AC008875.1 AC008877.1
AC008878.4 AC008883.1 AC008883.2 AC008895.1 AC008897.2 AC008897.3 AC008906.2 AC008937.1 AC008957.3 AC008966.2 AC009041.1 AC009053.2 AC009054.1 AC009054.2 AC009061.1 AC009063.1 AC009065.1 AC009065.6 AC009075.1 AC009086.2 AC009093.2 AC009093.4 AC009095.1 AC009097.2 AC009097.3
AC009097.4 AC009107.1 AC009118.1 AC009118.2 AC009119.2 AC009120.2 AC009120.4 AC009120.5 AC009126.1 AC009127.1 AC009133.2 AC009133.3 AC009133.4 AC009137.1 AC009139.1 AC009148.1 AC009152.1 AC009154.1 AC009163.1 AC009163.4 AC009163.7 AC009229.2 AC009242.1 AC009269.3 AC009269.5
AC009271.1 AC009276.1 AC009283.1 AC009292.2 AC009303.3 AC009309.1 AC009318.3 AC009320.1 AC009365.4 AC009396.1 AC009403.2 AC009464.1 AC009486.1 AC009487.1 AC009487.3 AC009495.2 AC009495.3 AC009509.2 AC009511.2 AC009522.1 AC009531.1 AC009542.1 AC009558.1 AC009560.1 AC009570.1
AC009623.2 AC009630.2 AC009630.3 AC009654.1 AC009656.1 AC009686.1 AC009686.2 AC009720.1 AC009743.1 AC009779.5 AC009803.3 AC009812.1 AC009812.3 AC009831.1 AC009831.3 AC009902.3 AC009948.2 AC009948.3 AC009950.1 AC009951.5 AC009961.1 AC009975.2 AC010139.1 AC010145.1 AC010163.1
AC010198.1 AC010201.1 AC010205.1 AC010261.1 AC010266.1 AC010267.1 AC010271.2 AC010280.1 AC010280.3 AC010307.3 AC010319.3 AC010319.5 AC010320.1 AC010320.3 AC010325.2 AC010326.3 AC010327.5 AC010333.1 AC010333.3 AC010335.1 AC010336.1 AC010336.2 AC010336.3 AC010336.6 AC010401.1
AC010422.2 AC010451.2 AC010451.3 AC010487.1 AC010487.3 AC010504.1 AC010531.3 AC010536.2 AC010542.4 AC010542.5 AC010547.2 AC010551.2 AC010632.1 AC010641.1 AC010654.1 AC010680.3 AC010719.1 AC010729.2 AC010735.2 AC010737.1 AC010745.2 AC010745.4 AC010761.2 AC010761.3 AC010761.4
AC010761.5 AC010761.6 AC010768.2 AC010776.3 AC010883.1 AC010894.3 AC010907.2 AC010913.1 AC010969.1 AC010974.1 AC010976.1 AC010980.1 AC010982.1 AC010997.2 AC010997.3 AC010997.5 AC011005.4 AC011131.1 AC011257.1 AC011333.1 AC011337.1 AC011352.1 AC011352.3 AC011369.1 AC011373.1
AC011374.1 AC011389.2 AC011445.1 AC011445.2 AC011455.1 AC011456.1 AC011461.1 AC011462.2 AC011462.3 AC011462.4 AC011465.1 AC011466.1 AC011466.3 AC011468.3 AC011468.5 AC011472.3 AC011473.1 AC011474.2 AC011479.3 AC011481.1 AC011483.1 AC011495.3 AC011498.1 AC011498.2 AC011498.3
AC011498.6 AC011500.3 AC011507.1 AC011511.3 AC011518.1 AC011525.1 AC011586.1 AC011595.1 AC011595.2 AC011601.1 AC011603.3 AC011676.1 AC011676.4 AC011700.1 AC011726.2 AC011726.3 AC011731.1 AC011747.2 AC011753.2 AC011754.1 AC011773.1 AC011815.1 AC011815.2 AC011840.3 AC011891.2
AC011897.1 AC011899.3 AC011912.1 AC011933.2 AC011933.4 AC011939.3 AC011978.2 AC011990.1 AC011995.1 AC012038.1 AC012038.2 AC012055.1 AC012065.1 AC012065.4 AC012073.1 AC012081.1 AC012103.1 AC012150.1 AC012150.2 AC012170.2 AC012170.3 AC012181.1 AC012184.1 AC012186.2 AC012213.2
AC012254.3 AC012306.2 AC012307.1 AC012309.2 AC012313.5 AC012313.7 AC012313.9 AC012339.1 AC012355.1 AC012358.1 AC012358.3 AC012360.2 AC012363.1 AC012366.1 AC012368.1 AC012370.1 AC012409.1 AC012409.4 AC012435.3 AC012442.2 AC012451.1 AC012456.1 AC012456.2 AC012464.3 AC012467.1
AC012467.2 AC012485.1 AC012501.2 AC012506.3 AC012507.3 AC012508.2 AC012511.1 AC012513.1 AC012531.1 AC012557.2 AC012564.1 AC012574.1 AC012615.1 AC012615.2 AC012615.4 AC012615.5 AC012640.1 AC012645.4 AC012668.2 AC012676.3 AC013248.1 AC013356.2 AC013356.3 AC013394.1 AC013401.1
AC013403.2 AC013436.1 AC013451.2 AC013452.2 AC013472.2 AC013472.3 AC013480.1 AC013509.1 AC013546.1 AC013549.3 AC013549.4 AC013553.4 AC013564.1 AC013565.3 AC013652.2 AC013726.1 AC013727.1 AC013731.1 AC013762.1 AC015468.3 AC015563.2 AC015631.1 AC015660.2 AC015660.3 AC015712.1
AC015712.4 AC015722.2 AC015726.1 AC015727.1 AC015795.1 AC015802.3 AC015802.4 AC015813.1 AC015813.4 AC015819.1 AC015819.2 AC015845.2 AC015849.2 AC015849.3 AC015849.4 AC015871.4 AC015878.2 AC015908.2 AC015908.4 AC015909.3 AC015911.2 AC015912.1 AC015912.3 AC015917.2 AC015923.1
AC015961.2 AC015967.1 AC015977.2 AC016027.1 AC016027.2 AC016027.3 AC016152.1 AC016257.1 AC016383.1 AC016396.2 AC016405.1 AC016405.2 AC016526.2 AC016526.4 AC016542.1 AC016556.1 AC016586.1 AC016588.1 AC016590.1 AC016590.2 AC016687.2 AC016700.3 AC016716.2 AC016722.1 AC016722.3
AC016737.2 AC016738.1 AC016745.2 AC016746.1 AC016773.1 AC016813.1 AC016822.1 AC016831.1 AC016831.5 AC016831.6 AC016876.3 AC016877.3 AC016949.1 AC016957.2 AC017002.1 AC017048.3 AC017053.1 AC017076.1 AC017083.1 AC017083.2 AC017100.1 AC017104.1 AC017104.3 AC018358.1 AC018362.2
AC018410.2 AC018437.2 AC018450.1 AC018511.1 AC018511.2 AC018521.2 AC018521.3 AC018521.4 AC018541.1 AC018552.2 AC018552.3 AC018553.1 AC018553.2 AC018557.1 AC018558.1 AC018558.2 AC018558.3 AC018616.1 AC018635.2 AC018638.7 AC018648.1 AC018653.1 AC018653.3 AC018680.1 AC018685.2
AC018690.1 AC018693.1 AC018695.2 AC018730.1 AC018731.1 AC018755.1 AC018761.1 AC018761.2 AC018761.3 AC018767.3 AC018814.1 AC018861.2 AC018866.1 AC018878.1 AC018904.2 AC018926.1 AC018926.2 AC018926.3 AC019080.5 AC019103.1 AC019118.2 AC019130.1 AC019131.1 AC019131.2 AC019185.2
AC019186.1 AC019193.2 AC019193.3 AC019197.1 AC019209.1 AC019211.1 AC019254.1 AC019254.2 AC019257.2 AC019294.3 AC019349.1 AC020558.1 AC020558.2 AC020559.1 AC020611.2 AC020656.1 AC020658.4 AC020658.5 AC020659.2 AC020661.2 AC020661.4 AC020663.3 AC020743.1 AC020743.2 AC020743.3
AC020765.2 AC020891.1 AC020891.2 AC020891.3 AC020900.1 AC020905.1 AC020908.2 AC020909.3 AC020910.5 AC020913.3 AC020915.1 AC020922.4 AC020928.2 AC020978.3 AC020978.4 AC020978.5 AC020978.6 AC020980.1 AC021016.3 AC021087.4 AC021146.12 AC021180.1 AC021188.1 AC021242.3 AC021351.1
AC021382.1 AC021422.1 AC021483.1 AC021483.2 AC021491.1 AC021491.3 AC021549.1 AC021594.2 AC021613.1 AC021678.2 AC021739.5 AC021755.3 AC021785.1 AC021860.1 AC022001.3 AC022007.1 AC022034.4 AC022079.1 AC022079.2 AC022098.2 AC022098.4 AC022113.1 AC022144.1 AC022145.1 AC022146.2
AC022154.1 AC022164.1 AC022182.1 AC022182.2 AC022188.1 AC022201.2 AC022211.3 AC022296.4 AC022306.2 AC022364.1 AC022367.1 AC022392.1 AC022395.1 AC022400.4 AC022431.1 AC022447.2 AC022447.3 AC022447.6 AC022467.1 AC022498.1 AC022509.3 AC022509.4 AC022523.1 AC022537.1 AC022558.2
AC022613.2 AC022634.2 AC022706.1 AC022726.2 AC022778.1 AC022784.2 AC022784.3 AC022784.6 AC022819.1 AC022884.1 AC022893.3 AC022903.1 AC022916.1 AC022916.4 AC022960.2 AC022966.1 AC023034.1 AC023034.2 AC023043.4 AC023051.1 AC023078.1 AC023115.1 AC023128.1 AC023137.1 AC023194.3
AC023200.1 AC023300.1 AC023310.4 AC023347.1 AC023389.1 AC023394.1 AC023403.1 AC023421.2 AC023509.3 AC023669.1 AC023669.2 AC023790.2 AC023813.1 AC023813.3 AC023824.1 AC023825.2 AC023830.3 AC023906.3 AC023983.2 AC024060.1 AC024075.2 AC024075.3 AC024132.2 AC024257.1 AC024267.5
AC024267.6 AC024270.2 AC024451.4 AC024559.1 AC024560.1 AC024560.3 AC024575.1 AC024592.1 AC024610.2 AC024614.2 AC024614.4 AC024619.1 AC024619.2 AC024651.2 AC024681.2 AC024884.2 AC024909.1 AC025030.2 AC025031.3 AC025031.4 AC025034.1 AC025048.1 AC025154.1 AC025162.1 AC025162.2
AC025165.4 AC025165.5 AC025171.4 AC025176.1 AC025183.3 AC025187.1 AC025244.1 AC025244.2 AC025257.1 AC025259.1 AC025262.1 AC025265.2 AC025271.3 AC025271.4 AC025280.2 AC025287.2 AC025370.1 AC025423.1 AC025423.4 AC025437.3 AC025437.4 AC025442.1 AC025465.1 AC025575.1 AC025576.1
AC025580.3 AC025754.1 AC025766.1 AC025773.1 AC025810.1 AC025822.2 AC025871.2 AC025947.1 AC026124.2 AC026191.1 AC026202.2 AC026202.3 AC026316.2 AC026336.2 AC026347.1 AC026355.2 AC026355.3 AC026356.2 AC026367.2 AC026367.3 AC026368.1 AC026401.2 AC026401.3 AC026458.2 AC026461.3
AC026462.2 AC026469.1 AC026470.2 AC026471.1 AC026471.3 AC026471.4 AC026471.5 AC026495.1 AC026523.1 AC026585.1 AC026688.2 AC026691.1 AC026726.1 AC026741.1 AC026765.2 AC026770.1 AC026780.1 AC026780.2 AC026785.2 AC026785.3 AC026787.1 AC026803.2 AC026950.2 AC026979.3 AC026992.1
AC027018.1 AC027031.1 AC027031.2 AC027045.2 AC027088.1 AC027088.2 AC027097.2 AC027117.1 AC027243.1 AC027243.2 AC027277.2 AC027279.1 AC027279.2 AC027307.1 AC027307.3 AC027335.1 AC027343.1 AC027449.1 AC027451.1 AC027514.1 AC027544.2 AC027575.2 AC027601.3 AC027601.4 AC027607.1
AC027644.3 AC027682.2 AC027682.3 AC027682.4 AC027682.6 AC027801.4 AC027808.2 AC032019.1 AC034102.3 AC034102.4 AC034102.6 AC034114.2 AC034187.1 AC034195.1 AC034198.2 AC034206.1 AC034226.1 AC034238.2 AC036222.1 AC036222.2 AC037441.2 AC037450.1 AC037459.2 AC037459.3 AC037486.1
AC037487.1 AC037487.2 AC039056.1 AC040169.3 AC040904.1 AC040914.1 AC040934.1 AC040977.1 AC044798.2 AC044802.2 AC044839.3 AC044849.1 AC046130.2 AC046158.2 AC046195.2 AC048341.2 AC048344.4 AC048382.1 AC048382.6 AC048383.1 AC051619.4 AC051619.6 AC051619.7 AC051619.8 AC051649.1
AC053503.4 AC053503.5 AC055716.3 AC055717.2 AC055811.3 AC055822.1 AC058791.1 AC060234.1 AC060766.6 AC060809.1 AC061961.1 AC061975.1 AC061975.7 AC062004.1 AC062015.1 AC063919.1 AC063943.1 AC063948.1 AC063962.1 AC063965.1 AC063976.1 AC063977.6 AC063979.2 AC064801.1 AC064802.1
AC064805.1 AC064807.2 AC064807.3 AC064807.4 AC064834.1 AC064836.2 AC064836.3 AC067747.1 AC067750.1 AC067751.1 AC067817.1 AC067817.2 AC067852.3 AC067930.1 AC067930.3 AC067945.2 AC068014.1 AC068025.1 AC068057.1 AC068058.1 AC068189.1 AC068196.1 AC068205.1 AC068205.2 AC068234.3
AC068254.1 AC068286.1 AC068295.1 AC068385.1 AC068389.1 AC068389.2 AC068418.1 AC068473.5 AC068492.1 AC068580.1 AC068594.1 AC068672.3 AC068675.1 AC068700.1 AC068724.1 AC068726.1 AC068768.1 AC068789.1 AC068790.3 AC068790.4 AC068790.5 AC068790.6 AC068790.7 AC068790.9 AC068831.6
AC068888.2 AC068898.1 AC068898.2 AC068987.2 AC068987.3 AC068993.2 AC069023.1 AC069079.1 AC069148.1 AC069185.1 AC069209.1 AC069213.1 AC069222.1 AC069234.1 AC069234.2 AC069234.3 AC069234.5 AC069287.2 AC069307.1 AC069503.3 AC069542.2 AC072039.2 AC072062.1 AC073046.1 AC073050.1
AC073052.2 AC073071.1 AC073094.1 AC073115.1 AC073176.1 AC073263.1 AC073263.2 AC073283.2 AC073288.1 AC073288.2 AC073314.1 AC073316.1 AC073321.1 AC073323.1 AC073325.1 AC073333.1 AC073342.2 AC073367.1 AC073389.1 AC073429.2 AC073464.1 AC073476.4 AC073486.1 AC073487.1 AC073508.3
AC073525.1 AC073530.1 AC073569.3 AC073575.1 AC073610.2 AC073655.2 AC073657.1 AC073842.2 AC073862.1 AC073869.5 AC073896.3 AC073896.4 AC073912.1 AC073957.1 AC073957.2 AC073964.1 AC074011.1 AC074029.3 AC074031.1 AC074032.1 AC074044.1 AC074050.2 AC074050.4 AC074099.1 AC074135.1
AC074138.1 AC074194.1 AC074212.1 AC074237.1 AC074257.1 AC074286.1 AC074327.1 AC076968.1 AC077690.1 AC078776.1 AC078777.1 AC078778.1 AC078789.1 AC078795.1 AC078795.2 AC078795.3 AC078802.1 AC078828.1 AC078846.1 AC078850.2 AC078852.2 AC078880.1 AC078880.2 AC078880.4 AC078883.2
AC078909.1 AC078909.2 AC078922.1 AC078929.1 AC078962.1 AC078962.3 AC079015.1 AC079031.1 AC079070.1 AC079075.1 AC079148.1 AC079163.1 AC079171.1 AC079174.1 AC079193.2 AC079209.2 AC079305.1 AC079305.3 AC079313.2 AC079322.1 AC079336.1 AC079336.3 AC079336.4 AC079340.1 AC079349.1
AC079352.1 AC079354.2 AC079362.1 AC079385.2 AC079414.1 AC079414.3 AC079447.1 AC079598.1 AC079610.1 AC079760.1 AC079790.1 AC079793.1 AC079801.1 AC079834.2 AC079866.2 AC079906.1 AC079921.2 AC079949.1 AC079949.2 AC079988.1 AC080013.5 AC080013.6 AC080038.2 AC080075.1 AC080078.1
AC080129.1 AC080188.1 AC082651.4 AC083806.3 AC083809.1 AC083836.1 AC083841.2 AC083841.3 AC083843.2 AC083880.1 AC083900.1 AC083964.1 AC084018.1 AC084018.2 AC084024.1 AC084024.3 AC084035.1 AC084036.1 AC084082.1 AC084083.1 AC084116.1 AC084116.2 AC084117.1 AC084125.1 AC084125.3
AC084211.1 AC084262.1 AC084291.1 AC084346.1 AC084398.2 AC084756.1 AC084781.1 AC084781.2 AC084809.1 AC084824.3 AC084824.4 AC084838.1 AC084855.1 AC084864.1 AC084866.2 AC084871.1 AC084876.1 AC084879.2 AC087071.2 AC087164.1 AC087190.1 AC087190.2 AC087190.3 AC087222.1 AC087235.2
AC087239.1 AC087241.4 AC087242.1 AC087257.1 AC087260.1 AC087273.1 AC087277.2 AC087280.2 AC087284.1 AC087286.1 AC087289.2 AC087289.4 AC087289.5 AC087292.1 AC087311.2 AC087362.1 AC087379.2 AC087388.1 AC087393.2 AC087399.1 AC087481.3 AC087501.1 AC087501.3 AC087521.3 AC087565.1
AC087588.2 AC087612.1 AC087623.2 AC087623.3 AC087627.1 AC087664.1 AC087721.1 AC087741.1 AC087741.2 AC087742.1 AC087749.2 AC087752.3 AC087752.4 AC087854.1 AC087863.2 AC087897.2 AC090044.1 AC090099.1 AC090115.1 AC090116.1 AC090150.2 AC090164.2 AC090181.2 AC090206.1 AC090213.1
AC090220.1 AC090229.1 AC090241.3 AC090260.1 AC090358.1 AC090360.1 AC090365.1 AC090377.1 AC090409.1 AC090409.2 AC090415.2 AC090457.1 AC090502.2 AC090517.2 AC090527.3 AC090559.2 AC090572.3 AC090587.2 AC090589.2 AC090607.5 AC090617.1 AC090617.2 AC090630.1 AC090679.2 AC090692.1
AC090739.1 AC090753.1 AC090772.1 AC090791.1 AC090826.2 AC090844.2 AC090907.1 AC090912.1 AC090922.1 AC090948.1 AC090948.2 AC090952.2 AC090957.1 AC090970.1 AC090970.2 AC090983.1 AC091027.1 AC091043.1 AC091045.1 AC091059.1 AC091062.1 AC091078.2 AC091096.1 AC091133.3 AC091151.1
AC091152.2 AC091153.2 AC091153.4 AC091163.1 AC091179.1 AC091180.3 AC091182.2 AC091212.1 AC091231.1 AC091271.1 AC091544.2 AC091544.4 AC091563.1 AC091564.2 AC091564.5 AC091564.6 AC091588.1 AC091685.1 AC091729.2 AC091730.1 AC091736.1 AC091814.1 AC091819.2 AC091820.2 AC091826.2
AC091849.2 AC091917.1 AC091932.1 AC091965.1 AC091965.4 AC091987.1 AC092059.1 AC092067.1 AC092068.1 AC092068.2 AC092069.1 AC092070.3 AC092071.1 AC092117.1 AC092119.2 AC092119.3 AC092120.1 AC092132.1 AC092138.1 AC092140.2 AC092143.2 AC092155.1 AC092159.3 AC092171.4 AC092265.1
AC092295.1 AC092325.1 AC092336.1 AC092354.1 AC092354.2 AC092364.1 AC092422.1 AC092431.1 AC092435.1 AC092436.3 AC092447.4 AC092468.1 AC092484.1 AC092535.4 AC092567.1 AC092590.1 AC092598.1 AC092608.1 AC092611.3 AC092620.1 AC092634.4 AC092667.1 AC092675.1 AC092675.2 AC092681.3
AC092687.1 AC092687.2 AC092720.1 AC092725.1 AC092745.1 AC092746.1 AC092747.1 AC092755.1 AC092757.3 AC092802.3 AC092803.1 AC092807.3 AC092811.1 AC092818.1 AC092916.1 AC092941.1 AC092944.1 AC092953.2 AC092958.2 AC093010.2 AC093072.1 AC093074.1 AC093152.1 AC093157.2 AC093159.1
AC093248.1 AC093249.2 AC093423.2 AC093458.1 AC093459.1 AC093484.2 AC093484.4 AC093503.1 AC093503.2 AC093512.1 AC093520.1 AC093523.1 AC093585.1 AC093591.2 AC093607.1 AC093620.1 AC093627.3 AC093627.7 AC093639.1 AC093677.2 AC093689.1 AC093702.1 AC093732.1 AC093766.1 AC093788.1
AC093799.1 AC093821.1 AC093833.1 AC093849.1 AC093857.1 AC093865.1 AC093871.1 AC093903.1 AC093904.1 AC093904.4 AC093911.1 AC093916.1 AC094104.2 AC095050.1 AC095057.2 AC095057.3 AC096536.2 AC096564.2 AC096577.1 AC096588.1 AC096631.1 AC096637.1 AC096649.1 AC096677.2 AC096711.2
AC096736.1 AC096745.2 AC096759.1 AC096773.1 AC096920.1 AC096921.2 AC096947.1 AC096992.2 AC096996.2 AC097358.2 AC097359.3 AC097372.1 AC097372.4 AC097381.3 AC097451.1 AC097468.3 AC097478.1 AC097501.1 AC097518.1 AC097532.2 AC097639.1 AC097641.2 AC097713.1 AC097724.1 AC098479.1
AC098484.2 AC098614.1 AC098657.2 AC098679.1 AC098820.3 AC098828.2 AC098850.2 AC098934.4 AC099063.1 AC099066.1 AC099328.2 AC099329.1 AC099343.2 AC099398.1 AC099482.1 AC099508.1 AC099508.2 AC099509.2 AC099518.6 AC099520.2 AC099524.1 AC099541.1 AC099550.1 AC099554.1 AC099567.1
AC099676.1 AC099677.4 AC099681.2 AC099684.3 AC099753.1 AC099786.1 AC099788.1 AC099811.4 AC099811.5 AC100768.1 AC100774.1 AC100775.1 AC100778.1 AC100778.2 AC100778.3 AC100786.2 AC100791.2 AC100793.2 AC100793.4 AC100797.1 AC100801.1 AC100803.3 AC100823.1 AC100827.4 AC100830.2
AC100830.3 AC100835.1 AC100836.1 AC100847.1 AC100861.2 AC100863.1 AC100871.2 AC100872.2 AC102797.1 AC102941.1 AC102945.1 AC103591.3 AC103681.2 AC103703.1 AC103724.3 AC103726.2 AC103739.1 AC103739.2 AC103740.2 AC103764.1 AC103769.1 AC103808.1 AC103808.3 AC103843.1 AC103853.1
AC103876.1 AC103925.1 AC103949.1 AC103952.1 AC103987.2 AC103996.2 AC104012.1 AC104036.1 AC104051.1 AC104066.3 AC104071.1 AC104113.1 AC104123.1 AC104129.1 AC104151.1 AC104184.1 AC104187.1 AC104211.3 AC104232.2 AC104233.1 AC104260.1 AC104365.2 AC104365.3 AC104389.2 AC104389.5
AC104393.1 AC104411.1 AC104417.2 AC104435.2 AC104457.2 AC104461.1 AC104463.1 AC104472.1 AC104506.1 AC104532.2 AC104534.1 AC104564.2 AC104564.3 AC104564.4 AC104564.5 AC104623.1 AC104640.1 AC104653.2 AC104662.2 AC104667.1 AC104695.4 AC104758.5 AC104777.1 AC104785.1 AC104794.2
AC104794.5 AC104823.1 AC104836.1 AC104961.1 AC104982.2 AC104984.1 AC104984.3 AC104984.5 AC104985.1 AC104996.1 AC105020.1 AC105020.2 AC105020.5 AC105020.6 AC105046.1 AC105094.1 AC105094.2 AC105105.1 AC105105.2 AC105105.3 AC105105.4 AC105137.2 AC105206.1 AC105219.3 AC105227.1
AC105265.4 AC105275.1 AC105275.2 AC105290.1 AC105345.1 AC105384.1 AC105389.1 AC105393.2 AC105415.1 AC105429.1 AC105924.1 AC105935.1 AC106028.2 AC106028.4 AC106028.5 AC106037.3 AC106706.1 AC106738.1 AC106739.1 AC106744.1 AC106744.2 AC106745.1 AC106754.1 AC106782.5 AC106791.2
AC106795.3 AC106799.1 AC106820.3 AC106820.4 AC106871.1 AC106872.9 AC106873.1 AC106874.1 AC106875.2 AC106892.1 AC106895.1 AC106900.1 AC107072.1 AC107074.1 AC107214.2 AC107220.1 AC107241.1 AC107294.1 AC107294.3 AC107373.2 AC107884.2 AC107909.2 AC107926.1 AC107958.3 AC107973.1
AC107976.1 AC107980.1 AC108002.1 AC108025.1 AC108051.1 AC108058.1 AC108067.1 AC108134.2 AC108134.3 AC108136.1 AC108142.1 AC108156.1 AC108448.1 AC108449.1 AC108449.2 AC108449.3 AC108462.1 AC108463.2 AC108472.1 AC108488.1 AC108488.2 AC108517.1 AC108673.3 AC108681.1 AC108693.2
AC108747.1 AC108751.4 AC108752.1 AC108863.2 AC108868.2 AC109322.1 AC109347.2 AC109349.1 AC109454.2 AC109460.4 AC109462.1 AC109462.2 AC109462.3 AC109464.2 AC109597.2 AC110011.1 AC110058.1 AC110285.4 AC110285.5 AC110285.6 AC110751.1 AC110769.1 AC110769.2 AC110792.2 AC110792.3
AC110921.1 AC111149.2 AC111170.1 AC111182.1 AC111194.1 AC112176.1 AC112211.1 AC112219.2 AC112220.2 AC112236.2 AC112484.1 AC112495.1 AC112503.2 AC112512.1 AC112693.3 AC112721.1 AC112721.2 AC112907.1 AC112907.3 AC113133.1 AC113139.1 AC113146.1 AC113189.1 AC113189.3 AC113192.1
AC113194.1 AC113331.1 AC113361.1 AC113386.1 AC113398.2 AC113607.1 AC113608.2 AC114271.1 AC114284.1 AC114321.1 AC114341.1 AC114401.1 AC114488.3 AC114489.1 AC114550.2 AC114730.1 AC114760.2 AC114776.1 AC114781.2 AC114803.1 AC114808.1 AC114814.1 AC114928.1 AC114956.1 AC114956.3
AC115099.1 AC115618.1 AC115619.1 AC115622.1 AC116003.3 AC116021.1 AC116025.2 AC116036.2 AC116096.1 AC116312.1 AC116348.3 AC116351.2 AC116366.1 AC116447.1 AC116609.2 AC116667.1 AC116913.1 AC116914.1 AC117383.1 AC117386.1 AC117386.2 AC117394.2 AC117460.1 AC117465.1 AC117490.2
AC117498.1 AC117500.3 AC118344.1 AC118553.1 AC118658.1 AC118754.2 AC118755.1 AC118755.2 AC119396.1 AC119403.1 AC119424.1 AC119427.1 AC119677.1 AC119800.1 AC119868.2 AC120024.1 AC120036.4 AC120042.1 AC120053.1 AC120114.2 AC120349.1 AC120498.10 AC120498.2 AC120498.6 AC120498.9
AC121320.1 AC121333.1 AC121338.1 AC121338.2 AC121757.1 AC121761.2 AC121764.1 AC122138.1 AC122688.2 AC122719.2 AC123595.2 AC123788.1 AC123912.1 AC123912.2 AC123912.4 AC124057.1 AC124067.1 AC124067.2 AC124067.4 AC124069.1 AC124276.1 AC124283.1 AC124283.3 AC124301.1 AC124861.1
AC124944.1 AC125257.1 AC125257.2 AC125421.1 AC125494.1 AC125494.2 AC125494.3 AC125603.1 AC125603.3 AC125603.4 AC125611.3 AC125613.1 AC125807.2 AC126121.2 AC126177.3 AC126323.3 AC126323.6 AC126696.1 AC126763.1 AC126768.1 AC126768.2 AC126773.6 AC127002.2 AC127024.2 AC127024.3
AC127024.4 AC127029.2 AC127496.2 AC127496.5 AC127496.6 AC127502.2 AC127521.1 AC127522.1 AC128685.1 AC128687.2 AC128707.1 AC128709.1 AC128709.3 AC129492.2 AC129807.1 AC129915.3 AC130324.2 AC130324.3 AC130343.2 AC130371.1 AC130456.1 AC130650.2 AC130710.1 AC130895.1 AC131009.3
AC131159.2 AC131210.1 AC131211.1 AC131235.3 AC131238.1 AC131254.2 AC131391.1 AC131649.1 AC131934.1 AC131956.2 AC132217.1 AC132803.1 AC132825.3 AC132872.1 AC132872.2 AC132938.2 AC133065.1 AC133106.1 AC133480.1 AC133550.2 AC133550.3 AC133552.5 AC133865.1 AC133961.1 AC134043.2
AC134312.6 AC134349.1 AC134508.1 AC134682.1 AC134772.1 AC134978.1 AC135048.2 AC135048.3 AC135050.1 AC135050.3 AC135050.4 AC135050.5 AC135050.6 AC135166.1 AC135178.4 AC135279.4 AC135371.1 AC135388.1 AC135782.3 AC135895.1 AC136424.2 AC136475.3 AC136475.4 AC136475.5 AC136475.7

Factor: GATA2 (GATA binding protein 2)
